Organism: Homo sapiens
Source: Harmonizome dataset GO Biological Process Annotations 2015
Set type: biological process

Genes (39):
- ABR (ABR activator of RhoGEF and GTPase)
- ADORA2B (adenosine A2b receptor)
- ADORA3 (adenosine A3 receptor)
- AP1G1 (adaptor related protein complex 1 subunit gamma 1)
- BCR (BCR activator of RhoGEF and GTPase)
- CCR2 (C-C motif chemokine receptor 2)
- CD300A (CD300a molecule)
- CRHR1 (corticotropin releasing hormone receptor 1)
- F2RL1 (F2R like trypsin receptor 1)
- FCER1A (Fc epsilon receptor Ia)
- FCER1G (Fc epsilon receptor Ig)
- FER (FER tyrosine kinase)
- FERRY3 (FERRY endosomal RAB5 effector complex subunit 3)
- FES (FES proto-oncogene, tyrosine kinase)
- FGR (FGR proto-oncogene, Src family tyrosine kinase)
- FOXF1 (forkhead box F1)
- GAB2 (GRB2 associated binding protein 2)
- HMOX1 (heme oxygenase 1)
- IL13 (interleukin 13)
- LAMP1 (lysosome associated membrane protein 1)
- LYN (LYN proto-oncogene, Src family tyrosine kinase)
- MS4A2 (membrane spanning 4-domains A2)
- PDPK1 (3-phosphoinositide dependent protein kinase 1)
- RAB15 (RAB15, member RAS oncogene family)
- RAB27A (RAB27A, member RAS oncogene family)
- RAB3A (RAB3A, member RAS oncogene family)
- RAB3D (RAB3D, member RAS oncogene family)
- RABGEF1 (RAB guanine nucleotide exchange factor 1)
- SNX4 (sorting nexin 4)
- SNX6 (sorting nexin 6)
- STX4 (syntaxin 4)
- STXBP2 (syntaxin binding protein 2)
- SYK (spleen associated tyrosine kinase)
- SYT1 (synaptotagmin 1)
- UNC13D (unc-13 homolog D)
- VAMP2 (vesicle associated membrane protein 2)
- VAMP3 (vesicle associated membrane protein 3)
- VAMP7 (vesicle associated membrane protein 7)
- VAMP8 (vesicle associated membrane protein 8)

Set: regulation of regulated secretory pathway
Any process that modulates the frequency, rate or extent of regulated secretory pathway. (Gene Ontology, GO_1903305)
Link: http://amigo.geneontology.org/amigo/term/GO:1903305
